Organism: Sus scrofa
Source: Gene Ontology annotations
Aspect: biological process
Evidence codes: IBA biological aspect of ancestor; IEA electronic annotation; ISS sequence or structural similarity

Genes annotated directly (5):
- CDC42 (cell division cycle 42): involved in, IEA; ISS
- MYO9A (myosin IXA): involved in, IBA; IEA
- RHOA (ras homolog family member A): involved in, IEA
- SH3BP1 (SH3 domain binding protein 1): involved in, IEA
- SYNE4 (spectrin repeat containing nuclear envelope family member 4): involved in, IBA; IEA

GO term: establishment of epithelial cell apical/basal polarity
The specification and formation of the apicobasal polarity of an epithelial cell.
Identifier: GO:0045198
Parent terms: is a polarized epithelial cell differentiation; is a establishment of apical/basal cell polarity; is a establishment or maintenance of epithelial cell apical/basal polarity; is a establishment of epithelial cell polarity
